# Paeoniflorin

Organism: Homo sapiens
Source: DSigDB
Evidence: text mining of abstracts

Genes named with it (10):
- TNF (tumor necrosis factor): PMID 19396840, 21744312, 22164494, 23166749, 20128044, 20128044
- CASP3 (caspase 3): PMID 21698669, 21223758, 21073938, 23234147, 21141500, 24777494
- EPHB2 (EPH receptor B2): PMID 23818926, 23166749, 21190116, 23978582, 24232001
- ICAM1 (intercellular adhesion molecule 1): PMID 21542832, 21542832, 23800055, 22269387, 20128044
- LDHA (lactate dehydrogenase A): PMID 22803434, 20558269, 20607502, 21043034, 21777057, 23403272
- ABCA1 (ATP binding cassette subfamily A member 1): PMID 23800055, 22219646, 23166749, 23978582, 24232001
- IL6 (interleukin 6): PMID 21351447, 21253500, 23881455, 23399842, 23524166, 24916708
- BCL2 (BCL2 apoptosis regulator): PMID 21698669, 21223758, 23234147, 23023341, 21141500, 22269387
- IL10 (interleukin 10): PMID 21094290, 21094290, 24096935, 21351447, 24534772
- BBS9 (Bardet-Biedl syndrome 9): PMID 21893393, 23672052, 22799031, 24619943, 21458639, 23711150
